Organism: Mus musculus
Source: miEAA, GO Annotations indirect mature

microRNAs (2):
- mmu-miR-24-3p
- mmu-miR-340-5p

microRNA set: regulation of estradiol secretion (GO:2000864)
